Phenotype: increased apoptosis in animal cap
Species: Xenopus laevis
Database: Xenbase phenotype annotations
Description: An increased occurrence of apoptotic process in animal cap.
Identifier: XPO:0133540

Genes whose perturbation gives this phenotype (2):
- myc.L (MYC proto-oncogene, bHLH transcription factor L homeolog): mRNA injection PMID:34111402
- myc.S (MYC proto-oncogene, bHLH transcription factor S homeolog): mRNA injection PMID:34111402
